GO term: uracil transport
Species: Escherichia coli K-12
Database: Gene Ontology annotations
Description: The directed movement of uracil, 2,4-dioxopyrimidine, into, out of or within a cell, or between cells, by means of some agent such as a transporter or pore.
Identifier: GO:0015857
Parent terms: is a pyrimidine nucleobase transport
Child terms with annotated genes: uracil transmembrane transport (2)
Aspect: biological process
Evidence codes: IDA direct assay

Genes annotated directly (1):
- uraA (uracil:H(+) symporter UraA): involved in, IDA PMID:21423164

Further genes annotated to more specific terms (1):
- rutG (pyrimidine:H(+) symporter)
